IDS (Homo sapiens): relations recorded in curated interaction databases

IDS interacts with ACACB (BioGRID) [PMID 33961781]; ADAMTS2 (IntAct/BioGRID) [PMID 26186194, 28514442, 33961781]; ADAMTS4 (BioGRID) [PMID 33961781]; AGPAT1 (BioGRID) [PMID 33961781]; ALDH1A2 (BioGRID) [PMID 33961781]; AP3M1 (IntAct/BioGRID) [PMID 26186194, 28514442]; ART5 (BioGRID) [PMID 33961781]; ASPH (BioGRID) [PMID 33961781]; B3GALNT2 (IntAct/BioGRID) [PMID 26186194, 28514442, 33961781]; B3GLCT (BioGRID) [PMID 26186194, 33961781]; B4GALT5 (BioGRID) [PMID 33961781]; CALR (BioGRID) [PMID 33961781]; CERCAM (IntAct/BioGRID) [PMID 26186194, 28514442, 33961781]; CHID1 (BioGRID) [PMID 33961781]; CHPF2 (BioGRID) [PMID 33961781]; CLP1 (BioGRID) [PMID 33961781]; CNPY3 (BioGRID) [PMID 33961781]; CNTNAP3 (BioGRID) [PMID 33961781]; CNTNAP3B (BioGRID) [PMID 33961781]; COCH (IntAct/BioGRID) [PMID 26186194, 28514442, 33961781]; CRELD2 (BioGRID) [PMID 33961781]; CRTAP (BioGRID) [PMID 33961781]; CSPG4 (BioGRID) [PMID 33961781]; CTBS (BioGRID) [PMID 33961781]; CUL1 (IntAct/BioGRID) [PMID 26186194, 28514442, 33961781].
IDS interacts with CYFIP2 (BioGRID) [PMID 15294869]; DCP1A (BioGRID) [PMID 33961781]; DHFR2 (IntAct/BioGRID) [PMID 26186194, 28514442, 33961781]; DISC1 (IntAct) [PMID 31413325]; DNAJC3 (BioGRID) [PMID 33961781]; ENTPD5 (BioGRID) [PMID 26186194, 33961781]; EOGT (BioGRID) [PMID 33961781]; ERGIC2 (BioGRID) [PMID 26186194]; ERP29 (BioGRID) [PMID 33961781]; EXT2 (BioGRID) [PMID 26186194, 33961781]; FBXO21 (IntAct/BioGRID) [PMID 26186194, 28514442, 33961781]; FBXO3 (IntAct/BioGRID) [PMID 26186194, 28514442, 33961781]; FGFR4 (BioGRID) [PMID 33961781]; FKBP14 (IntAct/BioGRID) [PMID 26186194, 28514442, 33961781]; FOS (IntAct) [PMID 20195357]; FOXRED2 (BioGRID) [PMID 33961781]; FTCD (IntAct) [PMID 35914814]; FUT11 (BioGRID) [PMID 33961781]; GALNS (IntAct/BioGRID) [PMID 26186194, 28514442, 33961781]; GALNT12 (BioGRID) [PMID 33961781]; GALNT18 (IntAct/BioGRID) [PMID 26186194, 28514442, 33961781]; GANAB (BioGRID) [PMID 33961781]; GUSB (IntAct/BioGRID) [PMID 26186194, 28514442, 33961781]; HLA-DQB1 (BioGRID) [PMID 33961781]; HSP90B1 (BioGRID) [PMID 33961781].
IDS interacts with HSPA5 (BioGRID) [PMID 26186194, 33961781]; HSPG2 (BioGRID) [PMID 33961781]; HTR6 (IntAct/BioGRID) [PMID 28298427]; IDUA (BioGRID) [PMID 33961781]; IGF1R (BioGRID) [PMID 33961781]; IL17RA (IntAct/BioGRID) [PMID 28514442]; INSR (BioGRID) [PMID 33961781]; ITGA7 (BioGRID) [PMID 33961781]; KLHL15 (IntAct/BioGRID) [PMID 26186194, 28514442, 33961781]; LAMB2 (BioGRID) [PMID 33961781]; LARGE2 (BioGRID) [PMID 33961781]; LCOR (IntAct) [PMID 35914814]; LGMN (BioGRID) [PMID 33961781]; LOXL2 (IntAct/BioGRID) [PMID 26186194, 28514442]; LRPAP1 (BioGRID) [PMID 33961781]; MAN2B2 (BioGRID) [PMID 33961781]; MANBA (BioGRID) [PMID 33961781]; MANEAL (BioGRID) [PMID 26186194, 33961781]; MESD (IntAct/BioGRID) [PMID 26186194, 28514442, 33961781]; METRNL (BioGRID) [PMID 33961781]; MR1 (BioGRID) [PMID 33961781]; NAAA (BioGRID) [PMID 33961781]; NAGLU (BioGRID) [PMID 33961781]; NDST1 (BioGRID) [PMID 26186194, 33961781]; NDST2 (BioGRID) [PMID 26186194].
IDS interacts with NLGN2 (BioGRID) [PMID 33961781]; NOMO1 (BioGRID) [PMID 33961781]; OLFM2 (BioGRID) [PMID 33961781]; OS9 (BioGRID) [PMID 33961781]; P3H3 (IntAct/BioGRID) [PMID 26186194, 28514442, 33961781]; P3H4 (BioGRID) [PMID 26186194, 33961781]; PAM (BioGRID) [PMID 26186194, 33961781]; PCSK6 (BioGRID) [PMID 33961781]; PCSK9 (BioGRID) [PMID 33961781]; PCYOX1 (BioGRID) [PMID 33961781]; PDF (BioGRID) [PMID 26186194]; PDIA3 (BioGRID) [PMID 33961781]; PDIA4 (BioGRID) [PMID 33961781]; PDIA5 (BioGRID) [PMID 26186194, 33961781]; PIGK (BioGRID) [PMID 33961781]; PLXNA3 (BioGRID) [PMID 33961781]; POC5 (IntAct) [PMID 30845169]; PODN (BioGRID) [PMID 33961781]; POLDIP2 (BioGRID) [PMID 33961781]; POMGNT2 (BioGRID) [PMID 26186194]; PPT2 (IntAct/BioGRID) [PMID 26186194, 28514442, 33961781]; PRF1 (BioGRID) [PMID 33961781]; RTCA (BioGRID) [PMID 33961781]; RUNX1 (IntAct) [PMID 35914814]; SEC11A (BioGRID) [PMID 33961781].
IDS interacts with SEL1L (BioGRID) [PMID 33961781]; SGSH (BioGRID) [PMID 33961781]; SIL1 (BioGRID) [PMID 33961781]; SKP1 (BioGRID) [PMID 33961781]; ST3GAL4 (IntAct/BioGRID) [PMID 26186194, 28514442, 33961781]; STXBP5L (BioGRID) [PMID 25002582]; SUMF1 (IntAct/BioGRID) [PMID 15962010, 26186194, 28514442, 33961781]; SUMF2 (IntAct) [PMID 15962010]; SUN2 (BioGRID) [PMID 33961781]; TAFAZZIN (IntAct/BioGRID) [PMID 26186194, 28514442, 33961781]; TAPBP (BioGRID) [PMID 33961781]; TCTN1 (IntAct/BioGRID) [PMID 26186194, 28514442, 33961781]; TMPPE (BioGRID) [PMID 26186194]; TOR1B (BioGRID) [PMID 33961781]; TRMT2A (BioGRID) [PMID 33961781]; TTC13 (BioGRID) [PMID 33961781]; TTC17 (BioGRID) [PMID 33961781]; TUBB8 (BioGRID) [PMID 26186194, 33961781]; TXNDC11 (BioGRID) [PMID 33961781]; UGGT2 (BioGRID) [PMID 33961781]; VWDE (BioGRID) [PMID 33961781]; WDR47 (BioGRID) [PMID 26186194, 33961781]; XYLT2 (IntAct/BioGRID) [PMID 26186194, 28514442]; ZNG1C (IntAct/BioGRID) [PMID 26186194, 28514442, 33961781].